Organism: Homo sapiens
Source: HGNC gene groups

Members (4):
KAT8, MSL1, MSL2, MSL3

Gene group: MSL histone acetyltransferase complex
References: PMID:16227571.
Identifier: HGNC group 1481
